Organism: Homo sapiens
Source: Harmonizome dataset HMDB Metabolites of Enzymes
Set type: metabolite
Association: protein-metabolite associations by manual literature curation
Measurement: association by literature curation

Genes (39):
B3GALT5, B3GNT5, CD1A, CD1B, CD1C, CD1D, CD1E, CPTP, GBA2, GBGT1, GLTP, GLTPD2, GM2A, GPAA1, LBP, NPC2, PIGA, PIGB, PIGC, PIGF, PIGG, PIGH, PIGK, PIGL, PIGM,
PIGN, PIGO, PIGP, PIGQ, PIGS, PIGT, PIGU, PIGV, PIGW, PIGX, PIGY, PIGZ, PLEKHA8, PLEKHA8P1

Gene set: Ganglioside GT2 (d18:0/18:0)
Link: http://www.hmdb.ca/metabolites/HMDB12025
